hematoporphyrin
Homo sapiens, Probes & Drugs

Targets (7):
- FBXO3 (F-box protein 3): biochemical pActivity 4.8
- HSD17B10 (hydroxysteroid 17-beta dehydrogenase 10): biochemical pActivity 4.6
- KMT2A (lysine methyltransferase 2A): biochemical pActivity 4.55
- MAPT (microtubule associated protein tau): biochemical pActivity 4.7
- MEN1 (menin 1): biochemical pActivity 4.55
- TDP1 (tyrosyl-DNA phosphodiesterase 1): biochemical pActivity 4.8
- THRB (thyroid hormone receptor beta): biochemical pActivity 4.4
